Organism: Rattus norvegicus
Source: Gene Ontology annotations
Aspect: cellular component
Evidence codes: IBA biological aspect of ancestor; IDA direct assay; IEA electronic annotation; ISO sequence orthology; ISS sequence or structural similarity

Genes annotated directly (32):
- Dnah8 (dynein, axonemal, heavy chain 8): is active in, IBA | located in, ISO
- Saxol1 (stabilizer of axonemal microtubules like 1): is active in, IBA | located in, ISS
- Oaz3 (ornithine decarboxylase antizyme 3): located in, IDA PMID:21712390
- Efhc2 (EF-hand domain containing 2): is active in, IEA; ISO | located in, IEA
- Efhc1 (EF-hand domain containing 1): is active in, ISO | located in, IEA
- Tekt1 (tektin 1): is active in, ISS; IEA; ISO | located in, IEA
- Met (MET proto-oncogene, receptor tyrosine kinase): located in, IDA PMID:12399538
- Tcp11 (t-complex 11): is active in, IBA | located in, ISS; IEA; ISO
- Tekt2 (tektin 2): is active in, ISS; IEA; ISO | located in, IEA
- Tekt5 (tektin 5): is active in, IDA PMID:17924527; IBA; ISO | located in, IEA; ISO
- Tektl1 (tektin like 1): is active in, ISS; IEA; ISO | located in, IEA
- Lrrc46 (leucine rich repeat containing 46): is active in, ISO | located in, ISS; ISO
- Spaca9: is active in, IBA; ISO
- Spata18 (spermatogenesis associated 18): located in, IDA PMID:21546614
- Txndc8 (thioredoxin domain containing 8): located in, IDA PMID:15181017
- Cfap20 (cilia and flagella associated protein 20): is active in, ISS; IBA; ISO
- Nme8 (NME/NM23 family member 8): located in, IEA
- Lyzl4 (lysozyme-like 4): is active in, IBA | located in, IDA PMID:22110709; ISO
- Tekt3 (tektin 3): is active in, IBA; IEA; ISO | located in, IDA PMID:21744413; IEA
- Abhd2 (abhydrolase domain containing 2, acylglycerol lipase): is active in, IBA | located in, ISO
- Flacc1: is active in, ISO | located in, ISS; ISO
- Txndc2 (thioredoxin domain containing 2): is active in, IBA | located in, ISO
- Cimip2a (ciliary microtubule inner protein 2A): is active in, ISS; IEA; ISO
- Dnah10 (dynein, axonemal, heavy chain 10): located in, IEA
- Hsp90aa1 (heat shock protein 90 alpha family class A member 1): located in, IDA PMID:24478030
- Rnf38 (ring finger protein 38): located in, IDA PMID:12533418
- Dnah7 (dynein, axonemal, heavy chain 7): located in, IEA
- Tekt4 (tektin 4): is active in, ISS; IBA; ISO | located in, IEA; ISO
- Drd2 (dopamine receptor D2): located in, IDA PMID:16924680
- Mns1 (meiosis-specific nuclear structural 1): is active in, ISS; ISO | located in, ISS; IEA; ISO
- Ran (RAN, member RAS oncogene family): located in, IDA PMID:12211070
- Dnah1 (dynein, axonemal, heavy chain 1): is active in, IBA | located in, ISS; IEA; ISO

Genes annotated directly: located in, IEA; ISO (27):
Mroh2b Dnai2 Kif9 Dnai1 Ak8 Tacr1 Rsph6a Dnah17 Akap3 Tacr2 Dnah9 Atp2b4 Drc5 Hydin Dnah2 Rsph1 Adgb Dnah3 Tssk4 Rsph9 Lrrc23 Cfap58 Atp1b1 Dnah6 Ccr6
Cfap221 Ttll3

Genes annotated directly: is active in, ISO (29):
- Catspert (catsper channel auxiliary subunit tau)
- Cfap126 (cilia and flagella associated protein 126)
- Cfap144 (cilia and flagella associated protein 144)
- Cfap210 (cilia and flagella associated protein 210)
- Cfap52 (cilia and flagella associated protein 52)
- Cfap68 (cilia and flagella associated protein 68)
- Cfap77 (cilia and flagella associated protein 77)
- Cfap90 (cilia and flagella associated protein 90)
- Cfap95 (cilia and flagella associated protein 95)
- Cimip2b (ciliary microtubule inner protein 2B)
- Cimip2c (ciliary microtubule inner protein 2C)
- Clpsl2 (colipase-like 2)
- Dusp3 (dual specificity phosphatase 3)
- Efhb (EF hand domain family, member B)
- Odad3 (outer dynein arm docking complex subunit 3)
- Pierce1 (piercer of microtubule wall 1)
- Pierce2 (piercer of microtubule wall 2)
- Pmfbp1 (polyamine modulated factor 1 binding protein 1)
- Spag8
- Spmip5
- Spmip6
- Spmip8
- Tssk6 (testis-specific serine kinase 6)
- Tuba1a (tubulin, alpha 1A)
- Tubb3 (tubulin, beta 3 class III)
- Tubb4a (tubulin, beta 4A class IVa)
- Tubb4b (tubulin, beta 4B class IVb)
- Tubb5 (tubulin, beta 5 class I)
- Tubb6 (tubulin, beta 6 class V)

Genes annotated directly: is active in, IEA; ISO (16):
- Cfap107 (cilia and flagella associated protein 107)
- Spmip10
- Cfap276 (cilia and flagella associated protein 276)
- Spmip11
- Drc1 (dynein regulatory complex subunit 1)
- Cfap161 (cilia and flagella associated protein 161)
- Cfap141 (cilia and flagella associated protein 141)
- Tssk3 (testis-specific serine kinase 3)
- Cfap57 (cilia and flagella associated protein 57)
- Dusp21 (dual specificity phosphatase 21)
- Eppin (epididymal peptidase inhibitor)
- Tektip1 (tektin bundle interacting protein 1)
- Spmip9
- Pacrg (parkin coregulated)
- Cimap1a (ciliary microtubule associated protein 1A)
- Efcab6 (EF-hand calcium binding domain 6)

Genes annotated directly: is active in, IBA | located in, IEA; ISO (4):
Cfap61, Cfap65, Dnhd1, Ttll8

Genes annotated directly: is active in, IBA (5):
- Lyzl6 (lysozyme-like 6)
- Saxo2 (stabilizer of axonemal microtubules 2)
- Spaca3
- Spaca5
- Tcp11x2 (t-complex 11 family, X-linked 2)

Genes annotated directly: is active in, ISO | located in, ISO (5):
Akap4, Bbof1, Cfap45, Cfap53, Enkur

Genes annotated directly: located in, ISO (45):
Ak1 Ak2 Atp1a1 Atp1b3 C1h11orf42 Cabcoco1 Catsper1 Catsper2 Ccdc38 Cfap251 Cfap70 Cfap74 Cimip4 Clxn Ct55 Dcdc2c Dnajb13 Dynlt2 Dynlt4 Fhad1 Hvcn1 Ift27 Ift88 Ldhc Morn5
Nek5 Nme5 Nsun7 Odf2 Pde1a Ppp3cc Ppp3r2 Qrich2 Rpgr Saxo1 Septin4 Slirp Sowahc Spag16 Spata3 Ssx1 Tex55 Usp26 Wbp2nl Zmynd12

Genes annotated directly: is active in, IBA | located in, ISS; ISO (5):
Cst11 Drc4 Drc9 Odf1 Ttc29

Genes annotated directly: located in, ISS; IEA; ISO (8):
Spata19, Ccdc146, Cul3, Ccdc181, Dnali1, Dnah12, Iqub, Irgc

Genes annotated directly: is active in, ISS; ISO (4):
Ribc2, Ribc1, Saxo4, Nme7

Genes annotated directly: located in, ISS; ISO (7):
Kcnu1, Cby1, Mycbpap, Spef2, Prkaca, Rsph10b, Drc3

Further genes annotated to more specific terms (102):
Cfap119 Fsip2 Ddx6 Grk3 Gk2 Slc26a6 Tsga10 Cetn1 Cd55 Il4i1 Pgk2 Tacr3 Atp1a4 Slc26a3 Septin6 Tomm20 Septin2 Omp Slco6c1 Psma6 Ak7 Catsper4 Septin10 Pfkm Rabl2
Cibar1 Tmem232 Garin2 Spag6 Nherf1 Vps13a Catsperb Cd52 Slc9b2 Hyal3 Slc22a14 Calm1 Unc119b Catsperz Rap1a Tbc1d21 Hk1 AABR07063281.1 Defb1 Vdac2 Cfap69 Gnal Ccdc34 Ropn1 Efcab9
Catsper3 Gapdhs Ccdc172 Adcy3 Spag6l Rdh12 Gabarap Spata33 Ptchd3 Sqstm1 Eno4 Cetn2 Cby3 Tle6 Calm3 Catspere Tubb1 Wdr19 Odad1 Tubb2a Slc26a8 Cabs1 Ace Hspd1 Septin12
Cnbd2 Spa17 Drc8 Scnn1a Ctsh Ift172 Septin7 Slc9b1 Gstm5 Tubb2b Catsperh Rho Catsperg Ift81 Fscb Akap14 Calm2 Ldha Adam32 Ccdc42 Marcks Kif2a Atg16l1 Odf4 Catsperd
Cabyr Spata7

GO term: sperm flagellum
A microtubule-based flagellum (or cilium) that is part of a sperm, a mature male germ cell that develops from a spermatid.
Identifier: GO:0036126
Synonyms: sperm cilium; sperm tail
Parent terms: is a 9+2 motile cilium
Child terms with annotated genes: outer dense fiber (13); sperm fibrous sheath (13); sperm midpiece (96); sperm annulus (14); sperm principal piece (76); sperm end piece (31)
